Organism: Homo sapiens
Source: miEAA, miRWalk GO mature

microRNAs (4):
hsa-miR-155-5p, hsa-miR-20a-5p, hsa-miR-1-3p, hsa-miR-335-5p

microRNA set: GO0010463 mesenchymal cell proliferation
